Organism: Danio rerio
Source: Alliance of Genome Resources disease annotations
Evidence codes: IEA electronic annotation

Associated genes (2):
- scn8aa (sodium channel, voltage gated, type VIII, alpha subunit a): implicated via orthology, IEA based on SCN8A (Hsa)
- scn8ab (sodium channel, voltage gated, type VIII, alpha subunit b): implicated via orthology, IEA based on SCN8A (Hsa)

Disease: benign familial infantile seizures 5
A benign familial infantile epilepsy that is characterized by afebrile partial complex or generalized tonic-clonic seizures occurring between 3 and 12 months of age with a good response to medication and no neurologic sequelae and that has material basis in mutation in the SCN8A gene on chromosome 12q13.
Identifier: DOID:0081118
Synonyms: benign familial infantile convulsions 5; BFIC5; BFIS5
Parent terms: is a autosomal dominant disease; is a benign familial infantile epilepsy
